GO term: glycosylation-dependent protein binding
Species: Mus musculus
Database: Gene Ontology annotations
Description: Binding to a protein upon glycosylation of the target protein.
Identifier: GO:0140032
Parent terms: is a modification-dependent protein binding
Aspect: molecular function
Evidence codes: IEA electronic annotation; ISO sequence orthology

Genes annotated directly (2):
- Os9 (amplified in osteosarcoma): enables, ISO
- Syt1 (synaptotagmin I): enables, ISO; IEA
